Compound: IRINDALONE
Species: Homo sapiens
Database: Probes & Drugs

Targets (10):
- ADRA1A (adrenoceptor alpha 1A): biochemical pActivity 7.58
- SLC6A3 (solute carrier family 6 member 3): biochemical pActivity 5.8
- SLC6A2 (solute carrier family 6 member 2): biochemical pActivity 6.01
- HTR2C (5-hydroxytryptamine receptor 2C): biochemical pActivity 8.47
- ADRA1B (adrenoceptor alpha 1B): biochemical pActivity 7.58
- SLC6A4 (solute carrier family 6 member 4): inhibitor; biochemical pActivity 4.85
- ADRA1D (adrenoceptor alpha 1D): biochemical pActivity 7.58
- HTR2A (5-hydroxytryptamine receptor 2A): biochemical pActivity 8.47
- DRD2 (dopamine receptor D2): biochemical pActivity 6.4
- HTR2B (5-hydroxytryptamine receptor 2B): biochemical pActivity 8.47
